hepatocyte dedifferentiation
Rattus norvegicus, Gene Ontology annotations

The process in which a hepatocyte (specialized epithelial cell of the liver) loses the structural or functional features that characterize it in the mature organism, or some other relatively stable phase of the organism's life history. Under certain conditions, these cells can revert back to the features of the stem cells that were their ancestors.

Identifier: GO:1990828
Parent terms: is a cell dedifferentiation
Aspect: biological process
Evidence codes: IEP expression pattern

Genes annotated directly (1):
- Hnrnpd (heterogeneous nuclear ribonucleoprotein D): involved in, IEP PMID:20102719
